# Adenocarcinoma, Scirrhous

Organism: Homo sapiens
Source: DisGeNET, all sources
Class: Neoplastic Process

Score below 0.1, mostly text-mined (7):
- FGFR2 (fibroblast growth factor receptor 2)
- MET (MET proto-oncogene, receptor tyrosine kinase)
- ERBB2 (erb-b2 receptor tyrosine kinase 2)
- MMP14 (matrix metallopeptidase 14)
- MMP15 (matrix metallopeptidase 15)
- TGFB1 (transforming growth factor beta 1)
- TIMP3 (TIMP metallopeptidase inhibitor 3)

UMLS: C0007135
